Organism: Homo sapiens
Source: Probes & Drugs

Targets (9):
- HDAC7 (histone deacetylase 7): biochemical pActivity 4.61
- HDAC9 (histone deacetylase 9): biochemical pActivity 4.13
- HDAC5 (histone deacetylase 5): biochemical pActivity 4.55
- HDAC8 (histone deacetylase 8): biochemical pActivity 4.62
- HDAC2 (histone deacetylase 2): biochemical pActivity 4.72
- HDAC3 (histone deacetylase 3): biochemical pActivity 4.82
- HDAC4 (histone deacetylase 4): biochemical pActivity 4.49
- HDAC1 (histone deacetylase 1): biochemical pActivity 4.79
- HDAC6 (histone deacetylase 6): biochemical pActivity 4.95

Compound: WAY-305341
